GO term: 2'-5'-oligoadenylate synthetase activity
Species: Gallus gallus
Database: Gene Ontology annotations
Description: Catalysis of the reaction: ATP = pppA(2'p5'A)n oligomers. This reaction requires the binding of double-stranded RNA.
Identifier: GO:0001730
Synonyms: (2-5')oligo(A) synthetase activity; 2'-5' oligoadenylate synthetase activity; 2-5A synthetase activity; oligo-2',5'-adenylate synthetase activity
Parent terms: is a adenylyltransferase activity
Aspect: molecular function
Evidence codes: IBA biological aspect of ancestor; IEA electronic annotation

Genes annotated directly (1):
- OASL (2'-5'-oligoadenylate synthetase like): enables, IEA; IBA
